arthropathy
Drosophila melanogaster, Alliance of Genome Resources disease annotations

A bone disease that is located in the joint.

Identifier: DOID:381
Synonyms: arthropathies; arthroses; Arthrosis; Infectious arthropathy; Joint Disease; joint diseases
Parent terms: is a bone disease; is a bone inflammation disease
Child terms with annotated genes: arthrogryposis multiplex congenita (45); progressive pseudorheumatoid arthropathy of childhood (1); hereditary arterial and articular multiple calcification syndrome (27); spondyloarthropathy (20); primary hypertrophic osteoarthropathy (9); ankylosis (19); arthritis (266); Joint Instability (9); Crystal Arthropathies (7); Contracture (19); nail-patella syndrome (2)
Further genes annotated only to more specific terms: 345
Evidence codes: IEA electronic annotation

Associated genes (8):
- AdamTS-A (ADAM metallopeptidase with thrombospondin type 1 motif A): marker via orthology, IEA based on ADAMTS5 (Hsa)
- Atg6 (Autophagy-related 6): marker via orthology, IEA based on Becn1 (Rno)
- Ccn (Ccn): implicated via orthology, IEA based on CCN6 (Hsa)
- CG14882 (uncharacterized protein): implicated via orthology, IEA based on MTRR (Hsa)
- Gprk2 (G protein-coupled receptor kinase 2): implicated via orthology, IEA based on GRK5 (Hsa)
- hppy (happyhour): marker via orthology, IEA based on Map4k3 (Rno)
- mTor (mechanistic Target of rapamycin): implicated via orthology, IEA based on Mtor (Rno)
- sima (similar): marker via orthology, IEA based on Hif1a (Rno)
